Gene set: regulation of T-helper 17 cell differentiation
Species: Homo sapiens
Database: Harmonizome dataset GO Biological Process Annotations 2025
Description: Any process that modulates the frequency, rate or extent of T-helper 17 cell differentiation. (Gene Ontology, GO_2000319)
Link: http://amigo.geneontology.org/amigo/term/GO:2000319
Set type: biological process
Association: gene-biological process associations from curated gene annotations
Measurement: association by literature curation

Genes (11):
RC3H1, NFKBID, FOXP3, RNASEH2A, SMAD7, TBX21, BATF, ZC3H12A, MALT1, NFKBIZ, RC3H2
